DYRK1B (Homo sapiens): relations recorded in MSigDB transcription factor motif sets

DYRK1B has its expression controlled by BPTF; DDIT3; KLF12; MYC; RUNX1; RUNX2; SP1; TP53; YY1.